Transcription factor: SKIL (SKI like proto-oncogene)
Species: Homo sapiens
Database: ChEA3 tissue library, lymphatic
Content: genes co-expressed with the factor in samples of this tissue

Co-expressed genes (300):
ZNF91, ZNF486, TRIM33, BMP3, MAN1A2, OLR1, TASOR2, QSER1, CD24, HSD3B1, ITGB6, RP11-184J23.2, USP34, PSCA, VGLL3, MBNL3, TRAK1, NECTIN4, ADGRF4, ZNF826P, NIPAL1, BNIP3P24, PLA2G2F, THBS2, RP11-56H7.2,
CCSER1, HSPE1P26, CYP4Z2P, UPK1B, AMOT, TPM3P9, PBRM1, GRHL3, PTBP3, DENND4C, COL10A1, MKRN5P, ELF5, TTC3, PEX13, ZNF682, BRAF, HOXA13, ACER2, NET1, CTC-559E9.13, CHD2, S100G, CTB-167G5.6, CSPP1,
RP5-862P8.2, VGLL1, NUFIP2, CEACAMP5, PRLR, GPR15LG, ZDHHC23, PPP6R3, NEBL, RP4-593M8.1, SACK1B, SLC30A2, NF1, RP11-601H16.1, SLC39A2, SLC52A3, FREM2, SLC60A2, KRT20, GUCA2A, CRH, RP11-138C24.2, AL022344.2, UPK3B, CTC-339O9.2,
HCAR1, ZNF440, ANGPT4, HAVCR1, DHRS2, FZD5, EVPL, IGFBP3, TDRD1, GFPT1, CTD-2269E23.3, PSORS1C2, PCDH10, ACE2, CST6, MYCL, CYCSP6, PTPRR, RP11-143H17.1, FAHD2P1, UNC13C, SULF1, SETD2, RP11-84C10.1, MAGEA8,
ZNF737, RP11-30B1.1, GPLD1, BNIP3P16, CERS3, C7orf33, AC008132.14, AP000705.6, HYAL6P, ADAM10, ACOX1, DLGAP1, RP11-568G11.4, COL12A1, ICE1, SP6, KLHL24, JMJD1C, KLF8, ZNF253, AC026348.1, ZDHHC21, TOX3, ZNF93, RP11-42L13.3,
SCNN1G, C1QTNF3, CHIAP3, AL138706.1, ATG3P1, FERMT1, AC091492.2, RALGAPB, SCAF11, CTD-2542C24.14, NIPAL4, SOX14, RP11-777B9.5, SKP2, LRRC19, UGGT2, AC024067.1, RP11-288C17.1, RP11-100E13.3, AFTPH, AP000705.8, UBR5, INHBA, CDKL5, NIPA2P2,
ZNF619P1, RP11-437B10.1, STAM2, SPINT1, CSDE1, MAGEA5P, RPL7P14, RP4-591B8.3, PRKCE, IGSF3, PRDM7, NAA25, POF1B, CYP2J2, ADNP, RP11-288C17.3, RP3-377O6.2, ZNF695, RP11-643A5.1, GOLGB1, ARFGEF1, MGA, SH3YL1, FAM47E, MIA2,
GRHL1, LARP1B, CDCA4P4, SLC11A2, RP11-959I15.1, CIMAP3, ITCH, NCOA3, RP11-536C10.26, PARD6B, SETD5, FRS2, SYT16, PPARG, NIPBL, RP11-557C9.1, ASIC5, HSPE1P28, PCDHB13, CHD6, VSIG2, CTD-2138O14.1, POSTN, ZNF626, LPP,
ANKRD17, FAT1, FXYD3, DNAJC3, CHCHD3P2, FNDC3B, SECISBP2L, AC000041.8, FNDC1, ZNF585B, PADI3, CD2AP, RP11-8L18.3, ASH1L, VPS13C, CTD-2299E8.1, ZNF506, CCNJP2, ZNF577, ACOT11, ALMS1, TULP4, GOLGA4, ZC3H11A, AFF4,
CLDN4, TMEM45B, NFYAP1, BRD10, HMGCS2, FMO9P, RP11-384L8.2, BPTF, ZNF432, PLEKHG6, MED13, SNRPGP5, BNIP3P25, KTN1, SULT1E1, ZNF623, RPL7L1P2, SUDS3, AHCTF1, COBLL1, CYB5R2, TFRC, VCAN, FTH1P25, ZNF532,
PRRC2C, ZNF585A, DIS3, HIVEP1, PRDX3P4, ELK4, OR7E62P, PKHD1, CFAP47, RP11-455G16.1, NCMAP, CASK, NUP153, EEA1, UPK3A, RP11-42L13.2, CTC-260E6.7, TMEM65, RAX2, TUT7, CLCC1, ADAM17, ZNF350, RAB21, RP11-631M6.3,
RAB30, RP11-313J2.1, RPL31P20, ELF3, SP1, TSC22D2, PSME4, FRK, ATOSA, JADE3, ZNF329, RABGAP1, PCF11, ESRP1, RP3-466I7.1, RBM27, PTPRM, OR2A13P, RP11-174N3.4, AC002400.1, SGPL1, DTX4, BHLHE41, ATXN3, NPPB
